Organism: Homo sapiens
Source: ChEA3 tissue library, innate immunity
Content: genes co-expressed with the factor in samples of this tissue

Co-expressed genes (300):
STPG2, BEND3P1, AL356289.1, DMRTC2, BCL6B, PRSS55, CABP5, RP3-455H14.1, HNF1B, TRIM62, AGGF1P10, KRT42P, AC013470.8, KIF4CP, RP11-73M18.11, CTB-2L9.1, RP11-451O13.1, TEX13D, RP11-59H7.1, XTBD1P2, PRSS2, RP11-363I22.3, MTCO1P56, OR4K2, RP11-552J9.1,
RP11-348M3.6, CTD-3093B17.2, RP11-652G5.2, RP11-755J8.1, CTC-505O3.1, RPL17P37, IGLV3-12, HMGN1P8, RP11-640N20.1, G6PC2, PRDM12, IGLV3-1, SLC25A42, PGM5P4, RP11-804F13.2, RPL13AP23, MPIG6B, GYPE, HMGN1P14, RP11-266L9.3, IGHV3-74, ZNF616, RP11-345J4.6, ZNF382, UBE2D3P2,
SLC6A16, UBA52P7, ZSCAN22, RP11-289I10.2, HHIPL1, C9orf43, ZNF66, RP11-212P7.1, FAM194C, STPG1, MTMR8, RP11-401N16.2, EGF, RP11-38C17.1, RP11-114F3.2, RP11-98J23.1, PRSS1, RP11-175P13.3, MAST3, RP11-358L22.2, SLC18A1, FADS6, ANGPTL1, ASB15, SULT1C5P,
HRG, RTTN, WDR5B, SLC47A2, ADCY10, POM121L1P, SULT2B1, MED15P9, MRPS21P9, DSCAML1, APOM, FAM47E, IGLC1, PCDHGC5, ZNF595, RP11-167N24.3, DNAJB7, EEF1B2P1, PMP2, CYP3A7, CADPS2, SLC6A4, PRAMENP, AC005086.1, TBR1,
KLHL11, ZNF70, ZNF570, RP11-192C21.1, PCSK7, TNR, RP11-574M7.1, CCDC148, DOC2GP, SERPINA10, CRCP, AIPL1, IGLC5, GPR75, LRRC2, RP3-472M2.2, CH17-125A10.1, CHIAP2, RP11-102M11.1, RP11-727F15.14, KRT18P41, ZNF280D, PCDHGB2, FMO3, AC019109.1,
PRSS27, RP11-791G16.2, SIGLEC8, DUX4L19, RNF222, PALB2, PCDHGA6, ADAM29, ECT2L, MKX, MINAR2, RPL30P14, RP11-6B6.3, ERVW-1, BMS1P7, TERF1, C16orf82, CCDC13, DUSP8P5, RP11-1012A1.4, PLXDC1, RP3-449O17.1, ITSN2, GLB1L3, ZCWPW2,
LBHD1, ANKRD30B, DUX4, ADAMTSL2, GRAMD4P3, RP1-217P22.2, ETFBKMT, APOBEC3D, CCDC28A-AS1, RGS22, FAM153B, AC010150.1, GLUD1P3, FUNDC2P2, RP11-179A10.2, XXBAC-BCX105G6.12, HNRNPA1P3, AC092933.4, IGHJ6, LIN9, POTEC, RP11-310N16.1, AC002429.5, CREG2, PABPC1P1,
SPDYE9, RP5-994D16.11, PTGR3, RP11-566K19.12, CYP8B1, EFCAB6, AC092106.1, NEURL1, PDE11A, MGAT4EP, GOLGA2P5, H1-12P, SLC38A3, LMOD3, SLC9A4, RPL21P135, TARS2, MS4A10, ZNF280B, NTNG1, ZNF157, TBC1D27P, RP4-569D19.5, COL9A1, SPDYE11,
VWA2, WTIP, RBM45, ZNF138, TSPAN31, NXNL2, RP11-749H20.3, CTSLP2, COL4A4, SLC25A21, ZDHHC15, CD300LD, SDHAP1, FOXD2, SLC24A2, GJD2, AP002962.1, CCDC122, ANKZF1, SMYD5, ERV3-1, DENND2C, RP11-111M22.2, RP11-617J18.1, KBTBD12,
IGLL5, BTBD9, ADCY10P1, TRIML2, CDNF, RPS20P22, KCNQ5, FLT4, EPPIN, CEP43, AGGF1P8, KIR3DX1, SLC15A1, PFN4, ODAD2, GBP6, FUT6, STARD6, ZNF493, UBE2D4, SPTLC3, LDB3, C13orf42, VPS13B, AC079250.1,
RPS3AP46, EEF1AKMT2, AC005300.5, HMGN1P10, TMEM78, MUC21, SULT2A1, BCDIN3D, HNRNPA1P54, WFDC12, GSTO2, SCLY, SFTPB, GADL1, DHRS1, RP11-333E13.2, CCL16, OFD1P10Y, POMT1, BEST3, FGF13, RP11-402K9.1, SMIM15, ANKRD36BP2, PPP5D1P,
PATE4, FBXO15, AC006987.4, C4orf36, ZNF114, CFAP92, RNF216P1, ADAMTSL5, BICC1, RP11-255H23.2, IGHVII-23-1, ZNF574, CIMIP5, NOG, MRPS17P1, RP11-613M5.2, CRPPA, GSDMB, LRRC37A5P, RHD, SCIN, AACSP1, RP11-44M6.3, DCHS2, EFCAB12

Transcription factor: DLX6 (distal-less homeobox 6)
